# pericardial cell primordium

Organism: Drosophila melanogaster
Source: FlyBase phenotype annotations (phenotypic class, or the anatomical structure affected)

A(n) primordium that develops into some pericardial cell. It develops from some cardiogenic mesoderm.

Genes whose perturbation gives this phenotype (2):
- Ras85D (Ras oncogene at 85D): Ras85D<e2F> (embryonic stage 10) PMID:21683597
- stumps (stumps): stumps<unspecified> PMID:20154139

Identifier: FBbt:00005466
Parent terms: is a developing embryonic structure; is a circulatory system primordium; is a trunk mesoderm derivative; part of dorsal closure embryo
